hindgut lumen
Mus musculus, Alliance of Genome Resources curated wild-type expression

Identifier: EMAPA:18396
Parent terms: part of hindgut; part of gut lumen
Aspect: anatomical structure

Genes expressed here (1):
- Serpina1c (serine (or cysteine) peptidase inhibitor, clade A, member 1C): (TS23, RNA in situ) PMID:21267068
